Gene set: Y chromosome deletions
Species: Homo sapiens
Database: Enrichr library Rare Diseases AutoRIF Gene Lists
Set type: genes associated with a disease
Resource: https://amp.pharm.mssm.edu/geneshot/

Genes (68):
ADAMTS20 AMELX AMELY ARC BPY2 BSX CBX1 CCL2 CD44 CDY1 CDY2A CFTR CHIA COX10 CRYM CTCF DAZ1 DAZ2 DAZ3 DAZ4 DAZL DDT DDX3Y DNMT3L EDDM3B
EIF1AY F2 F3 FKBP6 FMR1 FSHB FSHR GGN HLA-DQA1 HLA-DRB1 HSFY1 HSFY2 INS KDM5D KIT MAK NPHP1 NRG1 NUCLEOLIN OAT PDC PGD POR PRY PTGER2
PTGS2 RAN RBMX RBMY1A1 REN RPS4Y2 SHOX SRY STAR STS SYCP3 TNFAIP6 TWF1 USP9Y VIP XKRY ZFX ZFY
